# GOBP_NEGATIVE_REGULATION_OF_DNA_TEMPLATED_DNA_REPLICATION

Organism: Homo sapiens
Source: MSigDB 2026.2.Hs, GO biological process

negative regulation of DNA-templated DNA replication

Members (14):
BCL6, CDT1, CUL2, DYNLL1, ELOB, ELOC, FBXO5, GMNN, LIG3, LRR1, RBX1, SLFN11, TIMELESS, TIPIN

Exact source: GO:2000104
